Organism: Homo sapiens
Source: Enrichr library ARCHS4 TFs Coexp
Set type: genes whose expression correlates most with the named gene across public RNA-seq samples
Resource: http://amp.pharm.mssm.edu/archs4

Genes (299):
KTN1, WWC2, TPX2, CANX, PDS5A, NIFK, PRPF40A, QSER1, G3BP1, CKAP5, CALU, MTHFD2, SKIL, ORC1, NOP58, MRPL3, ETF1, DNAJA2, SMS, LARP1, SINHCAF, DLGAP5, SLC38A2, SET, CENPN,
COPS3, MTREX, HSD17B4, SEC23IP, MCM4, EIF3M, HEATR1, FANCI, KIF14, USP1, PLK4, HNRNPLL, PA2G4, SMC4, GMPS, PPP6R3, GARS1, LRPPRC, NOC3L, ORC5, GTPBP4, CDC25A, RRP1B, MSH2, SAE1,
PSMD11, BLOC1S5-TXNDC5, PAICS, KRR1, PRKDC, KIF23, UTP15, WDR36, DLAT, MCM8, ST13, ATIC, GNL3, CCDC47, USO1, KPNA4, ILF2, XPO1, ERCC6L, POLR3G, PRDX1, CDC73, TOM1L1, DHX9, CIP2A,
MSH6, MCM10, MAK16, HSP90B1, CCT7, ZMPSTE24, RIOK1, CSNK2A1, UBE3C, CDC6, ZNF146, MCMBP, SLC25A13, CCT6A, GOLGA4, TNPO1, AHCY, RIF1, BZW1, JPT2, HNRNPF, SSR3, BUB1, EXO1, DLD,
DKC1, HSPA9, UBA2, G3BP2, XRCC6, KIF11, CTNNAL1, MTFR1, NAA50, CNOT1, STIP1, SRSF10, ARHGAP11A, EIF4G1, DCPH1, DIAPH3, TWF1, XPO5, IPO7, GDI2, URB2, MFHAS1, CDV3, TSR1, NUP155,
PDCD11, LTV1, PARPBP, FUBP3, RARS1, WDR12, LSG1, GART, KIF4A, IPO5, TIMCC, PPIL1, HAUS6, TICRR, NSUN2, WDR43, RP5-862P8.2, BAG4, RECQL, SELENOI, RPAP3, GPATCH4, KPNB1, SEC24A, RAD23B,
PRMT3, MAPK6, CLTC, ABCD3, EIF2S1, GTF2E1, PRELID3B, NUP58, NUP153, SKA3, DTL, PPAT, EIF1AX, HNRNPU, CCT2, RFWD3, SSB, DEPDC1, GNPNAT1, YES1, CTPS1, FARSB, LIN7C, VDAC1, SLC38A1,
POLA1, TM9SF3, EIF4B, LARS1, RRP15, PSME4, LDHB, TJP1, NOLC1, DDX21, MCM6, CCT3, WDR3, EIF3A, LMAN1, YWHAZ, TCP1, PSAT1, SRSF1, CCNB1, TARS1, BMS1, PRDX3, CCT8, STARD7,
CRIPTO, AQR, NCAPG, TMPO, NEMP1, SPAG5, RBBP8, CEBPZ, EPRS1, LGR4, DESI2, CCT5, HNRNPA2B1, IARS1, AHCTF1, NRAS, SLC25A5, FXR1, NCAPG2, NUFIP2, MET, XRCC5, LSM12, ECT2, ZNF207,
DHX15, BRIX1, PAK1IP1, MRPS35, PPP4R2, CSE1L, AK4, MELK, HSP90AB1, SERBP1, SLC16A1, OPA1, XPOT, PUS7, LYPLA1, EIF2S3, SORD, NUP205, IDH1, UHMK1, CCNC, IDE, CAPRIN1, ICE1, TXLNG,
METAP2, SRPK1, SPDL1, TASOR2, RRAS2, RANBP2, SUPT16H, PTPN11, API5, BUB1B, GTF3C4, GLO1, TSLIG3A, NIP7, GTF3C3, ABCE1, L1TD1, CPSF2, HSPA8, WDR75, CDCA2, RCC1, MAD2L1, HMMR, NPM1,
NARS1, HNRNPC, PSMD12, ANAPC1, WDHD1, NAA15, CDK7, DEK, DEPDC1B, SUZ12, IARS2, CCT4, AMD1, NDC1, SKP2, DHX33, CHD1L, UBR5, SYNCRIP, PSMA3, ANLN, DCP2, PTGES3, RAN

Gene list: LARP4 human tf ARCHS4 coexpression
